Organism: Caenorhabditis elegans
Source: WormEnrichr library GO Biological Process GeneRIF
Set type: genes linked to the term through PubMed papers that mention both

Genes (11):
myrf-1 vps-36 vps-22 apy-1 car-1 vps-25 pign-1 lpin-1 myrf-2 dcap-1 unc-89

Set: endoplasmic reticulum organization (GO:0007029)
